microRNA set: GO0050877 neurological system process
Species: Homo sapiens
Database: miEAA, miRWalk GO mature

microRNAs (7):
hsa-miR-10a-5p, hsa-miR-21-5p, hsa-miR-296-3p, hsa-miR-320c, hsa-miR-375-3p, hsa-miR-7-5p, hsa-miR-98-5p
